# hepatitis

Organism: Homo sapiens
Source: Harmonizome dataset DISEASES Text-mining Gene-Disease Association Evidence Scores
Set type: disease
Association: gene-disease associations from automated text-mining of biomedical literature
Measurement: association by text-mining

Genes (726):
HBE1, GOT1, GOT2, IFNA1, IFNL3, AFP, F2, ALB, IFNA2, CD4, ALPG, ALPP, ALPL, RAF1, GGT1, KRAS, SOS1, TNF, F8, GGT2P, FTH1, FTL, CD79A, FGL2, CYP2E1,
GAL, PDGFB, SEPSECS, CP, TF, ASGR2, REXO1L1P, FASLG, ASGR1, HLA-A, CD81, GDA, HLA-C, BCHE, CLTC, HFE, IFNB1, F9, ABHD14A, HP, HPR, IL6, CXCL10, TGFB1, INS,
CYP2D6, IL2, IL10, FBL, STAT1, CABIN1, ICAM1, MX1, FBLL1, CDSN, SOD2, GPT, CYP2D7, CLEC2B, IL1B, GSTA3, GSTA1, GSTA2, IFNAR2, GSTA4, CLEC3A, CRP, CD1D, CYP2B6, CLEC10A,
CAT, PNPLA3, IL2RA, TLR3, SERPINA1, IFNL1, CYP1A2, IFNA17, IFNL2, IFNA21, CARTPT, CCR5, HLA-B, AKR1C2, FOXP3, TTR, TNFRSF1A, SORD, HAMP, TP53, TNFRSF1B, DDX19B, FN1, CYP3A4, NCAM1,
ERVW-1, STAT3, SLC25A13, G6PD, ATP7B, AKR1B1, GPX1, RELT, CXCL8, THPO, TIMP1, F3, SERPINC1, GPX5, PRF1, CXCL9, GPX4, B2M, PTH, TLR4, CYP2A6, ACTA1, ENAM, GCG, CASP3,
PPIG, KRT7, ATP7A, ISG20, AHSG, IL4, UROD, PCNA, CCL2, CD69, ITPA, TNFSF10, SERPINA7, KLRK1, LYZ, CYP2C9, F5, SAG, GPT2, KRT18, B3GAT1, ABCB11, CTLA4, LAP3, PTGS2,
CXCR3, CD68, GPC3, NT5E, RIGI, LCAT, LTF, KRT8, SLCO1B1, APOA1, GNMT, MAVS, IFNAR1, AIRE, CCL4, GZMB, GUSB, IL18, NAT2, KCTD9, OTC, DECR1, HLA-DRB1, F7, STAT2,
SH2D3A, UGT1A5, GSR, ALDOB, DNTT, LCK, DNAH8, UGP2, OAS2, POMC, ADA, SH2D1A, VCAM1, B3GAT2, CCL3, APOB, KLRB1, HMOX1, LEP, TLR2, ABCB4, HAL, MET, IFNG, IL7R,
RNASEL, RGMB, ACTG1, USP18, HMGB1, GPR148, MARS1, IL22, UGT1A3, IDH3G, GSTT1, SLC10A1, TES, IDH3A, UGT1A9, SOCS1, MMUT, CAV1, NR0B1, GSTT4, CCR2, IDH3B, SOCS3, GLB1, PLG,
CD19, PPP2R3B, PTPRE, MMP2, NTSR1, RHBDD3, ELANE, EXTL3, VWF, UGT1A7, UGT1A1, ISG15, HLA-E, CASP8, BAX, MTTP, KRT19, CAND2, ZBTB12, IGF2, ADAM32, OR10K2, NELFCD, CD99, ACTB,
CD38, ITGAM, AZIN1, C3, KLRC1, IRF1, TLR7, BCL2L1, MPO, A2M, NSD2, IRF7, IRF6, CD86, RAG2, SELE, JUN, UGT1A10, UGT1A8, PIDD1, CD40, SPP1, GFER, IL1A, NCR1,
ABCC2, SLC27A5, P4HTM, UGT1A4, BOC, CDKN2A, IRF3, CCL13, CD209, CXCL11, IRF9, IFNA4, ERAS, ACP3, ABO, IDO1, CCL5, APOA2, SRY, APOBEC3G, PPIA, LGALS9, SERPINF2, CCR1, HSPG2,
TMEM50A, LPA, IGF1, GSTM2, CARD17P, MYD88, TLR9, MMP9, GAPDH, GSTM1, MDH2, NOS2, CD34, CCN2, CXCR6, CEACAM1, DGKH, IFIT3, GOLPH3, LGALS3BP, KIR2DL3, FTCD, CD40LG, TROAP, CX3CL1,
MDH1, TBX21, PPP1R12A, THEM5, CD5, HLA-DRB4, ACE, LECT2, LBP, ADARB1, TSPO, FASN, CYP2C19, RTCA, CSN1S1, TERT, IL17A, IDH2, ADAR, AASS, G6PC1, AKT1, LDLR, TRIM37, HMGA2,
IFNE, SLC40A1, FLNA, CALR, TMED10, EPHX1, TRIM14, EDEM1, TIMP2, APOE, HLA-DQA1, APEH, HSF4, NFKBIA, CFP, MTOR, SLC28A3, NOSIP, NSMF, POLR2L, RCOR3, EPO, IFI27, BTLA, IFITM3,
VAT1L, RAI14, HDC, BCL2, USH2A, TSPAN4, CYP20A1, NELFA, SREBF1, JAK1, CD44, IFIT1, TG, IGFBP3, TFR2, LAMP1, SEBOX, MAT1A, PLAU, ATP12A, ADH4, ATP4A, CST3, COMMD1, IL33,
GFUS, CISH, ALLC, SLC35A2, THBD, HRAS, STAT6, MRPS15, CXXC5, SCARB1, ALDH2, UGT1A6, NBPF1, CLEC4M, LSM10, WDR11, MPL, TAF1A, LMBRD1, OAS1, TXN, CSF2, PRRC2A, CD80, TP53I11,
GYPC, MGAT3, PPARA, SRCIN1, AIG1, HGF, CR1, DNMT3B, DYNLT1, SART1, PDCD1, DGAT2, CD58, SERPINB1, SLC25A51, MGAM, CDKN1A, CD82, FST, ICAM3, HLA-DPB1, ALDOA, ASL, OGDH, PHB1,
BAAT, CPD, AHR, RAE1, AOC3, GBP2, MPIG6B, CSF3, REN, URGCP, IL1RN, CCRL2, ANXA5, ZSCAN32, TPTE2, FBP1, SST, GNG10, CELA2A, CD163, TRIM22, KIR2DS4, KIR2DL2, MARK2, CCND1,
MBL2, UBA5, TPO, RASSF1, LIG3, BCO1, NR1H4, ADH1B, TBL3, UACA, HLA-DPA1, MVB12A, HBA2, CDC26, LTBR, AQR, MMP1, CTSD, GAN, MICOS13, HAVCR1, GSTP1, DDX5, UBA6, MOV10,
ECHS1, LIPC, HAND1, AKAP7, TYK2, LTA, SLC22A7, TNPO2, FKBP11, BACH1, IFT81, STAT4, SP100, EPCAM, SPINT1, PPT1, DLAT, OCLN, CYGB, GGT7, CCR7, EIF2S1, MICA, SRC, SHBG,
AP1B1, TLR8, HSPD1, GRB2, ZNF80, CLEC4G, UMOD, MIF, EGFR, JAK2, IL10RA, PRTN3, IGDCC4, APOH, DNAJC15, HJV, FCN2, SMAD3, REL, PIGA, EPN3, OR10T2, MAPK1, HSPA4, S100A8,
ASS1, LPL, ASPH, PLA2G1B, ERAL1, TGM4, POLDIP3, SFRP4, TFRC, SH2D3C, APCS, REG3A, KIR3DL1, HNF1A, OASL, PPARG, TESMIN, FKBP2, SSB, ACSM3, BGLAP, ZBTB7B, ALPI, RHD, HCAR1,
IVD, CD27, CDH1, HINT1, CNR1, MIR221, CD83, TPI1, PI4KA, TMEM59, KLRC3, GC, SIGLEC1, PTPRH, F12, MGAT5, LSM1, IL27, VDR, HNRNPH3, RETN, UFC1, RGN, PER1, PARP1,
IL1RAP, IL18BP, IFI44L, APOA4, SEPTIN2, SYNCRIP, SNRNP40, DHX36, GAD2, CX3CR1, DNA2, MAPK8, CALM3, CYP1A1, CALM2, RNGTT, ISL2, EIF2AK3, HLA-G, TAT, IGHV3-30, GH1, COG2, RPS27, PCBP2,
COMT, TRPM5, ADGRL4, MCRIP2, HVCN1, ABCC11, NOSTRIN, GOT1L1, UFM1, MDFI, CYP21A2, SRSF4, ALG10, RAET1E, ALDH1B1, GLUD2, CFAP74, CLEC9A, IL3RA, ADAMTS13, IGHV3-9, GOLGA5, FAF1, MARCHF1, HOXA1,
RHOC, TNFRSF12A, EHMT1, VWCE, RPL30, NDRG3, ALDOC, CHAC1, PSMC3, LRRC3B, TCF12, BICD1, TSC22D3, RCE1, BIN2, LMNB2, NCALD, CDIPT, SLC25A16, TNFRSF21, NT5C, GSS, MAPK10, ARMC10, IFNA5,
WAPL, H1-10, DEPDC5, PEX3, CCL19, GOLIM4, PLP2, TRAP1, SMTN, TICAM1, PPCS, LARS1, NAAA, PRMT1, CCL20, LPIN1, ADCY8, PDE4B, CASR, FECH, CXCL6, IL1R2, CHPF, FCRL4, NR1I2,
NINJ1, RAP1A, ALDH3A2, CACNA2D2, CD96, THAP3, GRB7, TPMT, GLUD1, CUL3, SYNM, CCL1, AMFR, GET4, H1-5, GZMA, LIFR, FUT4, CHD1, TP53INP1, HLA-DRB5, SMPD2, LRRC38, MGMT, C4A,
LZTS1
